Organism: Mus musculus
Source: Alliance of Genome Resources disease annotations
Evidence codes: IEA electronic annotation

Associated genes (2):
- Coq8a (coenzyme Q8A): implicated via orthology, IEA based on COQ8 (Sce), Coq8 (Dme)
- Coq8b (coenzyme Q8B): implicated via orthology, IEA based on COQ8 (Sce), COQ8B (Hsa), Coq8 (Dme)

Disease: nephrotic syndrome type 9
A familial nephrotic syndrome characterized by steroid-resistant proteinuria, hypoalbuminemia and edema with onset in the first or second decade of life that has material basis in homozygous or compound heterozygous mutation in the COQ8B gene on chromosome 19q13.
Identifier: DOID:0080391
Synonyms: ADCK4 & COQ8B-RELATED DISORDERS; COQ8B-RELATED CONDITION; NPHS9
Parent terms: is a autosomal recessive disease; is a familial nephrotic syndrome
